hereditary elliptocytosis
Homo sapiens, Harmonizome dataset DISEASES Text-mining Gene-Disease Association Evidence Scores

A hematopoietic system disease characterized by oval or elliptical red blood cells, slight or absent hemolysis with little or no anemia; splenomegaly is often present. (Human Disease Ontology, DOID_2373)

Set type: disease
Association: gene-disease associations from automated text-mining of biomedical literature
Measurement: association by text-mining

Genes (53):
- EPB41 (erythrocyte membrane protein band 4.1)
- SPTB (spectrin beta, erythrocytic)
- SLC4A1 (solute carrier family 4 member 1 (Diego blood group))
- SPTA1 (spectrin alpha, erythrocytic 1)
- ANK1 (ankyrin 1)
- GYPC (glycophorin C (Gerbich blood group))
- OSGEP (O-sialoglycoprotein endopeptidase)
- EPB42 (erythrocyte membrane protein band 4.2)
- ACKR1 (atypical chemokine receptor 1 (Duffy blood group))
- SLC4A2 (solute carrier family 4 member 2)
- RHAG (Rh associated glycoprotein)
- EPB41L1 (erythrocyte membrane protein band 4.1 like 1)
- DMTN (dematin actin binding protein)
- SPO11 (SPO11 initiator of meiotic double strand breaks)
- HBE1 (hemoglobin subunit epsilon 1)
- ICAM4 (intercellular adhesion molecule 4 (Landsteiner-Wiener blood group))
- G6PD (glucose-6-phosphate dehydrogenase)
- UPF1 (UPF1 RNA helicase and ATPase)
- GET1 (guided entry of tail-anchored proteins factor 1)
- HAGH (hydroxyacylglutathione hydrolase)
- ABO (ABO, alpha 1-3-N-acetylgalactosaminyltransferase and alpha 1-3-galactosyltransferase)
- SEMA7A (semaphorin 7A (JohnMiltonHagen blood group))
- CR1 (complement C3b/C4b receptor 1 (Knops blood group))
- CANX (calnexin)
- ADD3 (adducin 3)
- DNM2 (dynamin 2)
- GUK1 (guanylate kinase 1)
- PKLR (pyruvate kinase L/R)
- ADD2 (adducin 2)
- PYCARD (PYD and CARD domain containing)
- UBR1 (ubiquitin protein ligase E3 component n-recognin 1)
- PKM (pyruvate kinase M1/2)
- PIGA (phosphatidylinositol glycan anchor biosynthesis class A)
- SZRD1 (SUZ RNA binding domain containing 1)
- B4GALNT2 (beta-1,4-N-acetyl-galactosaminyltransferase 2 (SID blood group))
- CSN1S1 (casein alpha s1)
- GYPA (glycophorin A (MNS blood group))
- SLC26A3 (solute carrier family 26 member 3)
- HBA1 (hemoglobin subunit alpha 1)
- HBA2 (hemoglobin subunit alpha 2)
- ADD1 (adducin 1)
- WFDC2 (WAP four-disulfide core domain 2)
- CD47 (CD47 molecule)
- SCARB2 (scavenger receptor class B member 2)
- CD36 (CD36 molecule (CD36 blood group))
- RHCE (Rh blood group CcEe antigens)
- GYPE (glycophorin E (MNS blood group))
- CORT (cortistatin)
- LATS1 (large tumor suppressor kinase 1)
- SCARB1 (scavenger receptor class B member 1)
- PLEK (pleckstrin)
- AQP1 (aquaporin 1 (Colton blood group))
- C1QBP (complement C1q binding protein)
